regulation of branching involved in salivary gland morphogenesis
Mus musculus, Gene Ontology annotations

Any process that modulates the rate, frequency, or extent of branching morphogenesis in the salivary gland epithelium.

Identifier: GO:0060693
Parent terms: is a regulation of morphogenesis of a branching structure; is a regulation of morphogenesis of an epithelium; is a regulation of animal organ morphogenesis
Regulates: regulates branching involved in salivary gland morphogenesis
Child terms with annotated genes: regulation of branching involved in salivary gland morphogenesis by mesenchymal-epithelial signaling (5); regulation of branching involved in salivary gland morphogenesis by extracellular matrix-epithelial cell signaling (1); regulation of branching involved in salivary gland morphogenesis by epithelial-mesenchymal signaling (1)
Aspect: biological process
Evidence codes: IBA biological aspect of ancestor; IDA direct assay; IMP mutant phenotype

Genes annotated directly (4):
- Btbd7 (BTB domain containing 7): acts upstream of or within, IMP PMID:20671187 | involved in, IBA
- Cdh1 (cadherin 1): acts upstream of or within, IMP PMID:18816447
- Snai2 (snail family zinc finger 2): acts upstream of or within, IMP PMID:20671187
- Tnf (tumor necrosis factor): acts upstream of or within, IDA PMID:11241200; IMP PMID:11241200

Further genes annotated to more specific terms (7):
- Fgf10 (fibroblast growth factor 10)
- Fgf7 (fibroblast growth factor 7)
- Fgfr1 (fibroblast growth factor receptor 1)
- Hgf (hepatocyte growth factor)
- Met (met proto-oncogene, receptor tyrosine kinase)
- Ntn4 (netrin 4)
- Pdgfa (platelet derived growth factor, alpha)
